# gamma-aminobutyric acid import

Organism: Rattus norvegicus
Source: Gene Ontology annotations
Aspect: biological process
Evidence codes: IDA direct assay; IEA electronic annotation; IGI genetic interaction; IMP mutant phenotype; ISO sequence orthology; ISS sequence or structural similarity

The directed movement of gamma-aminobutyric acid (GABA, 4-aminobutyrate) into a cell or organelle.

Genes annotated directly (6):
- Nherf1 (NHERF family PDZ scaffold protein 1): involved in, IGI with Slc6a6 (occurs in plasma membrane; has target start location external side of plasma membrane; has target end location cytoplasmic side of plasma membrane) PMID:29491210
- Slc32a1 (solute carrier family 32 member 1): involved in, IMP PMID:19843525; ISS; IEA; ISO
- Slc6a1 (solute carrier family 6 member 1): involved in, IDA PMID:16378241; ISO
- Slc6a13 (solute carrier family 6 member 13): involved in, IDA (has target start location external side of plasma membrane; has target end location cytoplasmic side of plasma membrane) PMID:21997971; IMP (has target start location external side of plasma membrane; has target end location cytoplasmic side of plasma membrane) PMID:22678999
- Slc6a6 (solute carrier family 6 member 6): involved in, IDA (has target start location external side of plasma membrane; has target end location cytoplasmic side of plasma membrane) PMID:18501699; IGI with Nherf1 (occurs in plasma membrane; has target start location external side of plasma membrane; has target end location cytoplasmic side of plasma membrane) PMID:29491210
- Slc7a14 (solute carrier family 7, member 14): involved in, IEA; ISO

Identifier: GO:0051939
Synonyms: 4-aminobutyrate import; GABA import; gamma-aminobutyrate import; gamma-aminobutyric acid uptake
Parent terms: is a acidic amino acid transport; is a gamma-aminobutyric acid transport
